Relations of Homo sapiens PHC1 in MSigDB transcription factor motif sets, through Pathway Commons

PHC1 has its expression controlled by ATF2; ATF6; E2F1; E2F4; E4F1; ETS2; HNF1A; JUN; LEF1; MAF; MAZ; MYB; PITX2; RB1; RFX1; SMAD1; SOX9; STAT5A; STAT5B; TCF4; TFDP1; TFDP2; ZEB1.